Organism: Homo sapiens
Source: Harmonizome dataset PFOCR Pathway Figure Associations 2024
Set type: pathway
Association: protein-pathway associations extracted from figures in published literature
Measurement: association by literature curation

Genes (11):
- TF (transferrin)
- SRD5A2 (steroid 5 alpha-reductase 2)
- BAD (BCL2 associated agonist of cell death)
- PLAT (plasminogen activator, tissue type)
- MDM2 (MDM2 proto-oncogene)
- PLAU (plasminogen activator, urokinase)
- PDK1 (pyruvate dehydrogenase kinase 1)
- PTEN (phosphatase and tensin homolog)
- AR (androgen receptor)
- CDK2 (cyclin dependent kinase 2)
- GRB2 (growth factor receptor bound protein 2)

Gene set: PMC10850140__F7
Exploring the mechanism of action of Sparganii Rhizoma-Curcumae Rhizoma for in treating castration-resistant prostate cancer: a network-based pharmacology and experimental validation study (Pathway Figure Optical Character Recognition, )
Study: PMC10850140
Link: https://pfocr.wikipathways.org/figures/PMC10850140__F7.html
